Virus-Host PPI P-HIPSTer 2020
Organism: Homo sapiens
Source: Enrichr
Each entry lists human proteins that interact, or are predicted to interact, with a virus or viral protein.

## Human rhinovirus A36 2B (P2-B)
Genes: YWHAG, YWHAE, YWHAB, YWHAQ, SFN, YWHAZ, YWHAH

## Human rhinovirus A36 2A (P2-A)
Genes: SRC, STAT1, STAT3, ARHGEF4, BRCA1, GRB2

## Human rhinovirus A38 2B
Genes: YWHAG, YWHAE, YWHAB, YWHAQ, SFN, YWHAZ, YWHAH

## Human rhinovirus A38 3C
Genes: SRC, STAT1, ITGA4, STAT3, EP300, ATM, GRB2

## Human rhinovirus A40 2B
Genes: YWHAG, YWHAE, YWHAB, YWHAQ, SFN, YWHAZ, YWHAH

## Human rhinovirus A40 3C
Genes: SRC, STAT1, ITGA4, STAT3, EP300, ATM, GRB2

## Human rhinovirus A41 2A (P2-A)
Genes: SRC, STAT1, STAT3, ARHGEF4, ATM, GRB2

## Human rhinovirus A41 2B (P2-B)
Genes: YWHAG, YWHAE, YWHAB, YWHAQ, SFN, YWHAZ, YWHAH

## Human rhinovirus A41 3C (P3-C)
Genes: SRC, STAT1, ITGA4, STAT3, EP300, GRB2

## Human rhinovirus A43 2B
Genes: YWHAG, YWHAE, YWHAB, YWHAQ, SFN, YWHAZ, YWHAH

## Human rhinovirus A43 3C
Genes: SRC, STAT1, ITGA4, STAT3, EP300, GRB2

## Human rhinovirus A44 3C (P3-C)
Genes: SRC, STAT1, STAT3, EP300, ATM, GRB2

## Human rhinovirus A44 2B (P2-B)
Genes: YWHAG, YWHAE, YWHAB, YWHAQ, SFN, YWHAZ, YWHAH

## Human rhinovirus A45 3C
Genes: SRC, STAT1, ITGA4, STAT3, EP300, BRCA1, GRB2

## Human rhinovirus A46 3C (P3-C)
Genes: SRC, STAT1, ITGA4, STAT3, EP300, GRB2

## Human rhinovirus A46 2A (P2-A)
Genes: SRC, STAT1, STAT3, ARHGEF4, GRB2

## Human rhinovirus A47 2B
Genes: YWHAG, YWHAE, YWHAB, YWHAQ, SFN, YWHAZ, YWHAH

## Human rhinovirus A47 3C
Genes: SRC, STAT1, ITGA4, STAT3, EP300, ATM, GRB2

## Human rhinovirus A47 2A
Genes: SRC, STAT1, STAT3, ARHGEF4, ATM, BRCA1, GRB2

## Human rhinovirus A49 2B
Genes: YWHAG, YWHAE, YWHAB, YWHAQ, SFN, YWHAZ, YWHAH

## Human rhinovirus A49 3C
Genes: SRC, STAT1, ITGA4, STAT3, EP300, GRB2, VLDLR

## Human rhinovirus A49 2A
Genes: SRC, STAT1, STAT3, ARHGEF4, ATM, BRCA1, GRB2, VLDLR

## Human rhinovirus A50 3C
Genes: SRC, STAT1, ITGA4, STAT3, EP300, GRB2

## Human rhinovirus A50 2B
Genes: YWHAG, YWHAE, YWHAB, YWHAQ, SFN, YWHAZ, YWHAH

## Human rhinovirus A51 3C
Genes: SRC, STAT1, ITGA4, STAT3, EP300, ATM, GRB2

## Human rhinovirus A51 2A
Genes: SRC, STAT1, ARHGEF4, ATM, BRCA1, GRB2

## Human rhinovirus A53 2A (P2-A)
Genes: SRC, STAT1, ARHGEF4, BRCA1, GRB2

## Human rhinovirus A53 3C (P3-C)
Genes: SRC, STAT1, ITGA4, STAT3, EP300, ATM, GRB2

## Human rhinovirus A54 3C
Genes: SRC, STAT1, STAT3, EP300, GRB2

## Human rhinovirus A54 2B
Genes: YWHAG, YWHAE, YWHAB, YWHAQ, SFN, YWHAZ, YWHAH

## Human rhinovirus A55 2B (P2-B)
Genes: YWHAG, YWHAE, YWHAB, YWHAQ, SFN, YWHAZ, YWHAH

## Human rhinovirus A55 3C (P3-C)
Genes: SRC, STAT1, ITGA4, STAT3, EP300, ATM, GRB2

## Human rhinovirus A56 2B
Genes: YWHAG, YWHAE, YWHAB, YWHAQ, SFN, YWHAZ, YWHAH

## Human rhinovirus A56 2A
Genes: SRC, STAT1, STAT3, ARHGEF4, ATM, GRB2

## Human rhinovirus A56 3C
Genes: SRC, STAT1, ITGA4, STAT3, EP300, ATM, GRB2

## Human rhinovirus A57 3C
Genes: SRC, STAT1, ITGA4, STAT3, EP300, ATM, GRB2

## Human rhinovirus A57 2B
Genes: YWHAG, YWHAE, YWHAB, YWHAQ, SFN, YWHAZ, YWHAH

## Human rhinovirus A58 2B
Genes: YWHAG, YWHAE, YWHAB, YWHAQ, SFN, YWHAZ, YWHAH

## Human rhinovirus A58 3C
Genes: SRC, STAT1, ITGA4, STAT3, EP300, GRB2

## Human rhinovirus A58 2A
Genes: SRC, STAT1, STAT3, ARHGEF4, BRCA1, GRB2

